# cellular response to nitrogen starvation (GO:0006995)

Organism: Rattus norvegicus
Source: miEAA, GO Annotations indirect mature

microRNAs (1):
- rno-miR-30a-5p
